Relations of Homo sapiens ATP5MF in MSigDB transcription factor motif sets, through Pathway Commons

ATP5MF has its expression controlled by ESRRA; FOXO4; RORA.